Organism: Caenorhabditis elegans
Source: WormBase phenotype annotations

Genes whose perturbation gives this phenotype (74):
- 21ur-11728 (ncRNA): (allele) WBPaper00043908
- acd-2 (DEgenerin Like): (allele) WBPaper00043908
- acr-10 (AcetylCholine Receptor): (allele) WBPaper00043908
- acr-11 (AcetylCholine Receptor): (allele) WBPaper00043908
- acr-15 (Acetylcholine receptor subunit alpha-type acr-15): (allele) WBPaper00043908
- acr-2 (Acetylcholine receptor subunit beta-type acr-2): (allele) WBPaper00043908
- acr-21 (AcetylCholine Receptor): (allele) WBPaper00043908
- acr-3 (Acetylcholine receptor subunit beta-type acr-3): (allele) WBPaper00043908
- acr-6 (AcetylCholine Receptor): (allele) WBPaper00043908
- acr-7 (Acetylcholine receptor subunit alpha-type acr-7): (allele) WBPaper00043908
- asp-9 (Peptidase A1 domain-containing protein): (allele) WBPaper00043908
- bas-1 (Aromatic-L-amino-acid decarboxylase): (allele) WBPaper00043908
- basl-1 (Aromatic-L-amino-acid decarboxylase): (allele) WBPaper00043908
- cat-4 (GTP cyclohydrolase 1): (allele) WBPaper00043908
- egas-2 (EGF-like domain-containing protein): (allele) WBPaper00043908
- egl-2 (Potassium voltage-gated channel protein eag): (allele) WBPaper00043908
- egl-21 (Carboxypeptidase E): (allele) WBPaper00043908
- egl-32: (allele) WBPaper00043908
- egl-33: (allele) WBPaper00043908
- egl-9 (Hypoxia-inducible factor prolyl hydroxylase): (allele) WBPaper00043908
- flp-1 (SQPNFLRF-amide): (allele) WBPaper00043908
- flp-12 (FMRF-Like Peptide): (allele) WBPaper00043908
- flp-17 (FMRF-Like Peptide): (allele) WBPaper00043908
- flp-25 (FMRF-Like Peptide): (allele) WBPaper00043908
- flp-6 (QQDSEVEREMM): (allele) WBPaper00043908
- flp-9 (KPSFVRF-amide 2): (allele) WBPaper00043908
- gly-2 (Alpha-1,6-mannosylglycoprotein 6-beta-N-acetylglucosaminyltransferase): (allele) WBPaper00043908
- gpa-1 (Guanine nucleotide-binding protein alpha-1 subunit): (allele) WBPaper00043908
- gpa-12 (Guanine nucleotide-binding protein alpha-12 subunit): (allele) WBPaper00043908
- gpa-4 (Guanine nucleotide-binding protein alpha-4 subunit): (allele) WBPaper00043908
- gpa-5 (Guanine nucleotide-binding protein alpha-5 subunit): (allele) WBPaper00043908
- ins-16 (INSulin related): (allele) WBPaper00043908
- K11G12.9 (ncRNA): (allele) WBPaper00043908
- lig-4 (DNA ligase IV): (allele) WBPaper00043908
- lov-1 (Location of vulva defective 1): (allele) WBPaper00043908
- nlp-18 (Neuropeptide-Like Protein): (allele) WBPaper00043908
- npr-11 (Putative neuropeptide Y receptor 11): (allele) WBPaper00043908
- npr-13 (G-protein coupled receptors family 1 profile domain-containing protein;G_PROTEIN_RECEP_F1_2 domain-containing protein): (allele) WBPaper00043908
- npr-2 (G-protein coupled receptors family 1 profile domain-containing protein): (allele) WBPaper00043908
- npr-4 (G-protein coupled receptors family 1 profile domain-containing protein): (allele) WBPaper00043908
- npr-5 (G-protein coupled receptors family 1 profile domain-containing protein): (allele) WBPaper00043908
- npr-7 (G-protein coupled receptors family 1 profile domain-containing protein): (allele) WBPaper00043908
- ocr-3 (Ion transport domain-containing protein): (allele) WBPaper00043908
- ocr-4 (Ion transport domain-containing protein): (allele) WBPaper00043908
- octr-1 (G-protein coupled receptors family 1 profile domain-containing protein): (allele) WBPaper00043908
- odr-3 (Guanine nucleotide-binding protein alpha-17 subunit): (allele) WBPaper00043908
- osm-9 (Ion transport domain-containing protein): (allele) WBPaper00043908
- pmk-1 (Mitogen-activated protein kinase pmk-1): (allele) WBPaper00043908
- ser-1 (G-protein coupled receptors family 1 profile domain-containing protein): (allele) WBPaper00043908
- ser-4 (G-protein coupled receptors family 1 profile domain-containing protein): (allele) WBPaper00043908
- ser-7 (G-protein coupled receptors family 1 profile domain-containing protein): (allele) WBPaper00043908
- snf-1 (Sodium: Neurotransmitter symporter Family): (allele) WBPaper00043908
- snf-2 (Transporter): (allele) WBPaper00043908
- snf-4 (pseudo): (allele) WBPaper00043908
- snf-6 (Sodium-dependent acetylcholine transporter): (allele) WBPaper00043908
- snf-8 (pseudo): (allele) WBPaper00043908
- snf-9 (Sodium-dependent nutrient amino acid transporter 1): (allele) WBPaper00043908
- sng-1 (Synaptogyrin homolog 1): (allele) WBPaper00043908
- T19C4.12 (ncRNA): (allele) WBPaper00043908
- T19C4.17 (ncRNA): (allele) WBPaper00043908
- T19C4.19 (ncRNA): (allele) WBPaper00043908
- T19C4.5 (GLOBIN domain-containing protein): (allele) WBPaper00043908
- T19C4.t1 (tRNA-Leu): (allele) WBPaper00043908
- tbh-1 (Tyramine beta-hydroxylase): (allele) WBPaper00043908
- tph-1 (Biopterin-dependent aromatic amino acid hydroxylase family profile domain-containing protein): (allele) WBPaper00043908
- trp-4 (Ion transport domain-containing protein): (allele) WBPaper00043908
- trpa-2 (Ion_trans domain-containing protein): (allele) WBPaper00043908
- trpl-2 (Ion_trans domain-containing protein): (allele) WBPaper00043908
- trpl-5 (Ion_trans domain-containing protein): (allele) WBPaper00043908
- tyra-2 (Tyramine receptor tyra-2): (allele) WBPaper00043908
- unc-29 (Acetylcholine receptor subunit beta-type unc-29): (allele) WBPaper00043908
- unc-8 (Degenerin unc-8): (allele) WBPaper00043908
- ZK1290.18 (ncRNA): (allele) WBPaper00043908
- zyg-9 (Zygote defective protein 9): (allele) WBPaper00043908

Phenotype: nose movement increased
Animals exhibit an increase in the movement of the extreme anterior portion of the body to a new location compared to control.
Identifier: WBPhenotype:0002303
Parent terms: is a nose movement variant
